Organism: Homo sapiens
Source: Harmonizome dataset GO Biological Process Annotations 2025
Set type: biological process
Association: gene-biological process associations from curated gene annotations
Measurement: association by literature curation

Genes (44):
ANKS1A ANKS1B ARHGEF28 ARHGEF7 CDK5R1 CHN1 CRK EFNA1 EFNA2 EFNA3 EFNA4 EFNA5 EFNB1 EFNB2 EFNB3 EPHA10 EPHA2 EPHA3 EPHA4 EPHA5 EPHA6 EPHA7 EPHA8 EPHB1 EPHB2
EPHB3 EPHB4 EPHB6 FYN KALRN LYN MMP2 MMP9 NCK1 NCK2 NGEF PKN1 PTK2 PTPN11 SIPA1L1 SRC SYNGAP1 TIAM1 YES1

Set: ephrin receptor signaling pathway
The series of molecular signals generated as a consequence of an ephrin receptor binding to an ephrin. (Gene Ontology, GO_0048013)
Link: http://amigo.geneontology.org/amigo/term/GO:0048013
